Relations of Homo sapiens L1CAM in MSigDB transcription factor motif sets, through Pathway Commons

L1CAM has its expression controlled by AHR; EGR1; EGR2; EGR3; EGR4; LEF1; MAX; MAZ; MYC; MYCN; MYOD1; NRF1; REPIN1; REST; SP1; TCF12; TFAP2A; TFAP2C.